signal release (GO:0023061)
Drosophila melanogaster, FlyEnrichr library GO Biological Process GeneRIF Predicted zscore

Set type: genes predicted for the term from their co-expression with genes already linked to it

Genes (84):
- 18w (18 wheeler)
- bowl (brother of odd with entrails limited)
- Cad99C (Cadherin 99C)
- CBP (sarcoplasmic calcium-binding protein)
- Cep135 (Centrosomal protein 135kDa)
- chif (chiffon)
- chm (chameau)
- ci (cubitus interruptus)
- Cirl (Calcium-independent receptor for alpha-latrotoxin)
- ck (crinkled)
- crb (crumbs)
- CtBP (C-terminal Binding Protein)
- DCP2 (Decapping protein 2)
- Delta (delta)
- Dlish (Dachs ligand with SH3s)
- dlp (dally-like)
- drl (derailed)
- ds (dachsous)
- ec (echinus)
- EcR (Ecdysone receptor)
- ed (echinoid)
- Egfr (Epidermal growth factor receptor)
- en (engrailed)
- Eph (Eph receptor tyrosine kinase)
- Ephrin (ephrin)
- esn (espinas)
- exd (extradenticle)
- Fas3 (Fasciclin 3)
- fj (four-jointed)
- fra (frazzled)
- ft (fat)
- fz (frizzled)
- fz2 (frizzled 2)
- Gli (Gliotactin)
- grh (grainy head)
- gukh (GUK-holder)
- hbs (hibris)
- heph (hephaestus)
- ihog (interference hedgehog)
- Ino80 (INO80 complex subunit)
- Inx2 (Innexin 2)
- Inx3 (Innexin 3)
- jing (jing)
- klar (klarsicht)
- kug (kugelei)
- l(2)gl (lethal (2) giant larvae)
- mav (maverick)
- MED24 (Mediator complex subunit 24)
- Mi-2 (Mi-2)
- mth (methuselah)
- N (Notch)
- Nipped-A (Nipped-A)
- nkd (naked cuticle)
- noc (no ocelli)
- Nrx-IV (Neurexin IV)
- numb (numb)
- ogre (optic ganglion reduced)
- PDZ-GEF (PDZ domain-containing guanine nucleotide exchange factor)
- PlexA (Plexin A)
- PlexB (Plexin B)
- pod1 (pod1 coronin)
- pon (partner of numb)
- Psi (P-element somatic inhibitor)
- psq (pipsqueak)
- Ptp10D (Protein tyrosine phosphatase 10D)
- Ptp69D (Protein tyrosine phosphatase 69D)
- pzg (putzig)
- robo2 (roundabout 2)
- rols (rolling pebbles)
- S (Star)
- sdk (sidekick)
- Ser (Serrate)
- shg (shotgun)
- sinu (sinuous)
- Spt6 (Spt6)
- tkv (thickveins)
- Tnks (tankyrase)
- Tollo (tollo)
- Top2 (Topoisomerase 2)
- trn (tartan)
- uif (uninflatable)
- wde (windei)
- wg (wingless)
- Wnt5 (Wnt oncogene analog 5)
